# hereditary spastic paraplegia 56

Organism: Homo sapiens
Source: GenCC gene-disease validity submissions

Genes (1):
- CYP2U1 (cytochrome P450 family 2 subfamily U member 1): strong (autosomal recessive, Labcorp Genetics (formerly Invitae)) PMID:23176821 PMID:26936192; supportive (autosomal recessive, Orphanet) PMID:23176821; definitive (autosomal recessive, G2P) PMID:23176821

Identifier: MONDO:0014015
